Brown syndrome
Homo sapiens, Enrichr library Rare Diseases GeneRIF Gene Lists

Set type: genes associated with a disease
Resource: https://www.ncbi.nlm.nih.gov/gene/about-generif

Genes (337):
PLA2G6, DNMT3A, MAOB, EZH2, PARK7, WNK1, PURA, GRM3, CXCL12, OPRM1, CD44, CCL21, CTNND1, WASF2, SCD, GRID2, CNGA3, PHOX2A, KIR3DL3, CXCR3, IL1B, AQP4, RNASEH1, SYNGAP1, PROM1,
RAB18, RPS6KB1, TP53, TSC2, PTDSS1, SLC2A4, SCAR3, DIO2, CXCL13, IFT172, TSC1, NSD1, TARDBP, FRMD7, MYH2, ASXL2, LRRK2, DDX17, HSD11B1, CXCL9, FERMT3, MT-TK, BCL2, PPARG, GPR143,
POLG2, PAX3, KIR3DP1, MIAT, RAB3GAP2, LRPPRC, THRB, GABRB2, MIR132, TYR, EHMT2, HUWE1, CCL22, AKT2, SPTLC3, SV2C, CCR5, UBA2, HOXA1, ITGB3, PTPN11, PAX6, F2RL1, PACS1, DYNC2I2,
TBX6, TBC1D20, MITF, PNOC, DDX41, PORCN, CAV1, SLC52A1, USF1, PITX3, MASP1, AKT1, TRPV1, TNFSF13, PDE4B, DEL22Q11.2, MASP2, DCTN1, EHMT1, EIF2AK3, SERPINE1, MIR518E, PIGQ, CELSR3, GNAS,
MAP2K6, EPHX2, ALDH5A1, PRKAG2, ACTA2, FNDC5, NALCN, KCNH2, FABP4, TBK1, KIDINS220, CACNA1F, SOS1, IL1RN, MPO, GABRA3, EPHA4, FN1, AHI1, TNNT2, TNNI3, RTEL1, MECP2, ATXN2, VCP,
INF2, MAFB, L1CAM, MTRFR, ZC4H2, APTX, COMT, TBL1XR1, IL10RA, CRP, RRM2B, IRF5, FABP3, ATP13A2, CX3CL1, DHCR7, FOXL2, MT-TI, COL25A1, DCN, PRDM16, MEF2C, GREM1, SETX, DRD2,
PIK3CA, CCN2, ERBB4, MTOR, BAP1, BRCA2, MOBP, ABHD5, HOXB1, PDCD1, POLG, KIF21A, TNPO3, PICALM, DYNLT2B, WWC1, AR, EPPIN, MAN2B1, ABCB4, CYP19A1, OPRD1, RMND1, CLEC12A, SLC25A38,
SQSTM1, GDF15, MSH2, TENM2, MED12, CXCL11, PLEC, FOXP3, ITGA2B, TULP1, INPP5E, ABCC9, RYR1, MLH1, MIR147A, BDNF, ECEL1, SYP, PKM, TK2, TREX1, GBA1, CORO1A, CNGB3, NEB,
S100A12, IARS2, CEBPB, ROBO3, UCP1, ITGAX, DNAJB6, PABPN1, TGFB1, CCR2, HLA-DRB1, SLC52A2, TWNK, PIK3R1, LCA5, BACH1, SAMHD1, SLC38A8, MAG, PHOX2B, NACC1, RTN4R, RASGRF1, SMAD2, NUAK1,
OPN4, PIGN, KCNA1, APP, SPG7, ITPR1, OPRK1, EFTUD2, AFG3L2, AKR1D1, NRG3, GJC2, ADGRE2, LTBP3, KCNT1, MC1R, TUBB3, APOE, CASK, NF1, CHRNB3, KCNQ1, KIR2DL4, CEP55, FGF13,
IL6, CCL17, OPA1, MGME1, STK11, C9orf72, GRN, CRYBB1, ASXL1, RAB3GAP1, FMR1, KCNV2, SLC9A6, NR3C2, SLC52A3, ADAT3, PIEZO2, HMGB1, SALL4, FBN1, NAT2, MAOA, NRG1, LMNA, CLP1,
NBAS, DNM2, XIRP2, WDR81, TTN, FGF21, TRPM1, SKIC3, ZNF469, IQGAP1, PRPH2, RMI1, ATP1A3, KIR2DL1, SYNJ1, RNF138, MLXIPL, PET100, PTPRN2, CLDN19, SKIC2, ROCK2, DACH1, GRHL2, CACNA1B,
PMS2, HIBCH, BRAT1, CHN1, CACNA1A, PEX6, SLC16A2, ANGPTL8, POLD1, NIPBL, HNRNPA2B1, CFAP410, KIF13B, MYL4, CNNM4, DYSF, MEGF10, HMMR, DYNC2I1, SCN4A, SCG5, OCA2, UBQLN1, HELB, AGER,
TNFSF13B, MAPT, EBF3, MT-TA, MBTPS2, CYBB, CXCL10, ROCK1, GIP, PRG4, LCN2, GATA2
